Organism: Homo sapiens
Source: Harmonizome dataset Reactome Pathways 2014
Set type: pathway

Genes (306):
AAAS, ADAM17, ADAR, ARIH1, B2M, BLNK, BST2, BTRC, CAMK2A, CAMK2B, CAMK2D, CAMK2G, CASP1, CBL, CD44, CDK1, CHUK, CIITA, CISH, CRK, CRKL, CSF2, CSF2RA, CSF2RB, CSH1,
CUL1, EGR1, EIF2AK2, EIF4A1, EIF4A2, EIF4A3, EIF4E, EIF4E2, EIF4E3, EIF4G1, EIF4G2, EIF4G3, FCGR1A, FCGR1BP, FLNB, FYN, GAB2, GBP1, GBP2, GBP3, GBP4, GBP5, GBP6, GBP7, GH1,
GH2, GHR, GRB2, HCK, HERC5, HGF, HLA-A, HLA-B, HLA-C, HLA-DPA1, HLA-DPB1, HLA-DQA1, HLA-DQA2, HLA-DQB1, HLA-DQB2, HLA-DRA, HLA-DRB1, HLA-DRB3, HLA-DRB4, HLA-DRB5, HLA-E, HLA-F, HLA-G, HRAS, ICAM1,
IFI27, IFI30, IFI35, IFI6, IFIT1, IFIT2, IFIT3, IFITM1, IFITM2, IFITM3, IFNA1, IFNA10, IFNA14, IFNA16, IFNA17, IFNA2, IFNA21, IFNA4, IFNA5, IFNA6, IFNA7, IFNA8, IFNAR1, IFNAR2, IFNB1,
IFNG, IFNGR1, IFNGR2, IKBKB, IKBKG, IL18, IL1A, IL1B, IL1R1, IL1R2, IL1RAP, IL1RN, IL2, IL2RA, IL2RB, IL2RG, IL3, IL3RA, IL5, IL5RA, IL6, IL6R, IL6ST, IL7, IL7R,
INPP5D, INPPL1, IP6K2, IRAK1, IRAK2, IRAK3, IRAK4, IRF1, IRF2, IRF3, IRF4, IRF5, IRF6, IRF7, IRF8, IRF9, IRS1, IRS2, ISG15, ISG20, JAK1, JAK2, JAK3, KPNA1, KPNA2,
KPNA3, KPNA4, KPNA5, KPNA7, KPNB1, KRAS, LCK, LYN, MAP2K1, MAP2K2, MAP2K4, MAP2K6, MAP3K3, MAP3K7, MAP3K8, MAPK1, MAPK3, MID1, MT2A, MX1, MX2, MYD88, NCAM1, NEDD4, NFKB1,
NFKB2, NOD1, NOD2, NRAS, NUP107, NUP133, NUP153, NUP155, NUP160, NUP188, NUP205, NUP210, NUP214, NUP35, NUP37, NUP42, NUP43, NUP50, NUP54, NUP58, NUP62, NUP85, NUP88, NUP93, NUP98,
OAS1, OAS2, OAS3, OASL, PELI1, PELI2, PELI3, PIAS1, PIK3CA, PIK3CB, PIK3CD, PIK3R1, PIK3R2, PIK3R3, PIN1, PLCG1, PML, POM121, PPM1B, PRKACA, PRKCD, PRL, PRLR, PSMB8, PTAFR,
PTK2B, PTPN1, PTPN11, PTPN2, PTPN6, RAE1, RAF1, RANBP2, RAPGEF1, RBX1, RELA, RIGI, RIPK2, RNASEL, RPS27A, RSAD2, SAMHD1, SEH1L, SH2B1, SHC1, SKP1, SOCS1, SOCS2, SOCS3, SOS1,
SP100, SQSTM1, STAT1, STAT2, STAT3, STAT5A, STAT5B, SUMO1, SYK, TAB1, TAB2, TAB3, TEC, TNIP2, TOLLIP, TPR, TRAF6, TRIM10, TRIM14, TRIM17, TRIM2, TRIM21, TRIM22, TRIM25, TRIM26,
TRIM29, TRIM3, TRIM31, TRIM34, TRIM35, TRIM38, TRIM45, TRIM46, TRIM48, TRIM5, TRIM6, TRIM62, TRIM68, TRIM8, TYK2, UBA52, UBA7, UBB, UBC, UBE2E1, UBE2L6, UBE2N, UBE2V1, USP18, USP41P,
VAV1, VCAM1, XAF1, YES1, YWHAB, YWHAZ

Gene list: Cytokine Signaling in Immune system
Link: http://www.reactome.org/PathwayBrowser/#/R-HSA-1280215
